PURPUROGALLIN
Homo sapiens, Harmonizome dataset DGIdb Drug Targets 2026

A cyclic ketone that is 5H-benzocycloheptene bearing an oxo group at position 5 and hydroxy groups at positions 2, 3, 4 and 6. (Chemical Entities of Biological Interest Ontology, CHEBI_8647)

Link: https://dgidb.org/results?searchType=drug&searchTerms=PURPUROGALLIN
Set type: drug
Association: protein-drug associations by data aggregation and curation
Measurement: association by data aggregation

Genes (35):
TNNI3, TNNT2, TNNC1, CDK5R1, NSD2, CASP7, GAPDH, CASP6, EYA2, CBFB, RAPGEF3, RUNX1, L3MBTL1, CDK5, GLS, GAA, WRN, BLM, ALOX15, RECQL, POLH, APEX1, POLB, PLK1, FEN1,
POLI, HPGD, POLK, KDM4E, BAZ2B, ALDH1A1, KDM4A, MAPT, VDR, EHMT2
